Organism: Mus musculus (genes given as human orthologs)
Source: Harmonizome dataset MPO Gene-Phenotype Associations
Set type: phenotype
Association: gene-phenotype associations from phenotyping studies of knockout mice
Measurement: association by various assays depending on phenotype

Genes (367):
TSHR, MYB, GNAI2, TRAF3, LBR, KITLG, FZD9, KMT2E, LTBR, VEGFA, SIX1, TNF, DMTF1, GADD45A, TOMM5, PLXND1, MDC1, CDKN2A, GFI1, AFF1, ATM, RNASEL, WNT4, MCM4, ARHGAP5,
TBATA, EDNRA, SMAD3, FOXE1, MTOR, RASGRP1, ATR, WIPF1, KIFAP3, KIT, TTC7A, AP2B1, TDP2, RASSF5, LMNA, RPL22, CTC1, TNFSF11, CGA, KLF13, TP53, CACNA2D2, PRSS16, RET, PFDN1,
PAX3, RASSF2, IL13RA1, CDKN1B, NFATC2, GLRA1, WHRN, TGM2, CCR7, CCND3, ATCAY, CD3E, PAG1, HELLS, TREX1, SERPINI2, STK4, BAX, CRIP3, EWSR1, TWSG1, BCL2, LCN2, PCSK5, CDKN2C,
ADAMTS6, PCLAF, CACNA1A, ING1, MSI2, KISS1R, THEMIS, TNFRSF10A, MARVELD2, ELK4, NOTCH3, PAX8, FES, FADS2, IL10, VAV1, DUOX2, NCKAP1L, CREBBP, SAC3D1, CBL, ZFP36, PROP1, FGF10, HR,
MAP3K14, PCGF2, BOK, LAIR1, SOAT1, BCL10, SYK, PAX1, CACYBP, TNFRSF11A, ZMPSTE24, TG, SMAD7, AIRE, ZEB1, FLI1, PRKDC, STK36, GIMAP1-GIMAP5, PBX1, NBN, IKBKG, RHOH, ADRM1, RPL27A,
JAK3, ARID5B, CBFB, RRM2B, HOXA3, BRAF, BCL6, UNG, CISH, CARM1, BAD, PATZ1, GABPA, HOXA1, ATMIN, LHX3, SP4, ESR1, JMJD6, CXCR2, RORA, APEX2, BAG4, SELENBP1, TWIST2,
JAG2, ABCA1, STUB1, KAT6A, LCP2, DCLRE1C, CUX1, PKNOX1, PTPRC, TPP2, PIP, XRCC6, KL, PRKCQ, ALPL, MC2R, LTA, RUVBL2, SLC19A1, TNFSF10, HOXB9, PRLR, RFX5, GRAP2, TRAT1,
TCF7, CYS1, TBXT, CTLA4, IKZF1, HHEX, LAMA2, ERRFI1, TNFRSF25, PTPN2, BCL11A, CYP11B2, ASXL1, CSF1, FASLG, CCNB2, EEF1A2, FOXN1, ID3, SLC46A2, NOTCH1, CD2AP, ATG5, ITK, NCOR1,
TP53BP1, WWOX, EYA1, PRKCH, SP3, ABCC10, STAT3, CAV1, FBLN1, HOXA5, PTEN, CRKL, IL15, RNF168, HIVEP2, TESPA1, SATB1, MANBA, POLD1, SNAI2, NHEJ1, NRAS, TPO, BCL11B, CD5L,
LIG4, PTCRA, FEN1, COL10A1, FAS, TRAF2, PIKFYVE, ARHGAP1, RIPPLY3, DAD1, E2F4, HYDIN, PNP, IL2RG, IL7, MEN1, INPP5D, HTRA2, TET2, NFKBIA, HAX1, FOXP3, IRF1, CHD7, FGF23,
LAT, CXCR4, IL2RB, BRCA2, CTSV, NDST1, STAT5B, RECQL4, ITPKB, ARAF, KDELR1, PTTG1, LRFN2, CD28, PURA, TRAF6, RAD50, CACNB4, CHRD, DNMT3B, ZAP70, SGPL1, EP300, ASL, SPI1,
XRCC5, TCF12, TCIRG1, PPP3CB, JAK1, ETS1, CD247, IL7R, BAG3, WNT1, ABCA5, CYP1A1, SIT1, CBX4, JARID2, PARL, PAX9, NCAPH2, SERP1, COMMD3-BMI1, TCF3, ERAP1, DNASE2, LCK, NFKB2,
CTSB, CTSD, CD8B, LRP2, PTPN22, PIK3CG, RAG2, THRA, RUNX1, FOS, CLEC4D, ABL1, E2F1, GNAS, IL6ST, THRB, VDR, AKT1, TACC3, RUNX2, RC3H1, RHBDF1, CDK6, CORO1A, WAS,
ELAVL1, CASP3, PHC1, BHLHE40, RELB, NFAT5, ECE1, LAMP2, CYCS, SLC22A6, NLK, CD3G, GATA3, TBX1, PTPN6, CARMIL2, ZBTB1, ABCC4, ALDH1A2, TNFRSF8, RORC, RAG1, FUS, FGFR2, CD7,
RIPK1, XRCC4, ANK1, MAML1, MDM2, NKX2-1, CCR9, DCK, HLA-DQA1, DHRS7B, LRPAP1, SOCS1, FYB1, DAB1, RNF8, CYLD, PPM1D

Gene set: abnormal thyroid gland morphology
any structural anomaly of the endocrine gland located in the front and to the sides of the upper part of the trachea and which secretes thyroid hormone and calcitonin (Mammalian Phenotype Ontology, MP_0000681)
Link: http://www.informatics.jax.org/searches/Phat.cgi?id=MP:0000681
